Organism: Homo sapiens
Source: Harmonizome dataset PFOCR Pathway Figure Associations 2024
Set type: pathway
Association: protein-pathway associations extracted from figures in published literature
Measurement: association by literature curation

Genes (7):
- TSC2 (TSC complex subunit 2)
- PDK1 (pyruvate dehydrogenase kinase 1)
- MTOR (mechanistic target of rapamycin kinase)
- KRAS (KRas proto-oncogene, GTPase)
- TSC1 (TSC complex subunit 1)
- RHEB (Ras homolog, mTORC1 binding)
- PTEN (phosphatase and tensin homolog)

Set: PMC11338244__F2
Tamoxifen resistance (Pathway Figure Optical Character Recognition, )
Study: PMC11338244
Link: https://pfocr.wikipathways.org/figures/PMC11338244__F2.html
